abnormal pupillary function
Homo sapiens, Rat Genome Database disease ontology annotations

Identifier: DOID:11518
Synonyms: abnormal pupillary functions
Parent terms: is a pupil disease
Child terms with annotated genes: BLADDER DYSFUNCTION, AUTONOMIC, WITH IMPAIRED PUPILLARY REFLEX AND SECONDARY CAKUT (1)
Evidence codes: IAGP association of genotype and phenotype

Genes annotated directly (1):
- SPTBN4 (spectrin beta, non-erythrocytic 4): IAGP from ClinVar PMID:28540413

Further genes annotated to more specific terms (1):
- CHRNA3 (cholinergic receptor nicotinic alpha 3 subunit)
